Organism: Rattus norvegicus
Source: Reactome, Enrichment Map gene sets
Note: members projected from human orthologs

Genes (66):
- ENSRNOG00000062927
- Mapkapk2 (MAPK activated protein kinase 2)
- Hist1h2bc
- H2az2 (H2A.Z variant histone 2)
- Rps27a (ribosomal protein S27a)
- Cdk6 (cyclin-dependent kinase 6)
- Ubb (ubiquitin B)
- H2aj (H2A.J histone)
- Hist1h2bo (histone cluster 1 H2B family member O)
- Map2k6 (mitogen-activated protein kinase kinase 6)
- Scml2 (Scm polycomb group protein like 2)
- Mdm4 (MDM4 regulator of p53)
- Fos (Fos proto-oncogene, AP-1 transcription factor subunit)
- Ubc (ubiquitin C)
- H2ac18 (H2A clustered histone 18)
- Map2k3 (mitogen activated protein kinase kinase 3)
- H2ac10 (H2A clustered histone 10)
- Tp53 (tumor protein p53)
- H2ax (H2A.X variant histone)
- Ezh2 (enhancer of zeste 2 polycomb repressive complex 2 subunit)
- Mapk11 (mitogen-activated protein kinase 11)
- H2ab2 (H2A.B variant histone 2)
- Mapkapk3 (MAPK activated protein kinase 3)
- Cbx4 (chromobox 4)
- Suz12 (SUZ12 polycomb repressive complex 2 subunit)
- Ring1 (ring finger protein 1)
- H4c1 (H4 clustered histone 1)
- Mapkapk5 (MAPK activated protein kinase 5)
- Mapk8 (mitogen-activated protein kinase 8)
- Map2k7 (mitogen activated protein kinase kinase 7)
- Rbbp7 (RB binding protein 7, chromatin remodeling factor)
- Mapk14 (mitogen activated protein kinase 14)
- Eed (embryonic ectoderm development)
- Mink1 (misshapen-like kinase 1)
- Mapk9 (mitogen-activated protein kinase 9)
- Tnik (TRAF2 and NCK interacting kinase)
- H2ac4 (H2A clustered histone 4)
- Cbx8 (chromobox 8)
- Cbx2 (chromobox 2)
- Phc3 (polyhomeotic homolog 3)
- Cdkn2b (cyclin-dependent kinase inhibitor 2B)
- Map4k4 (mitogen-activated protein kinase kinase kinase kinase 4)
- Mapk3 (mitogen activated protein kinase 3)
- Jun (Jun proto-oncogene, AP-1 transcription factor subunit)
- H2bc27 (H2B clustered histone 27)
- Cbx6 (chromobox 6)
- Ubbl1 (ubiquitin B like 1)
- Mapk1 (mitogen activated protein kinase 1)
- Kdm6b (lysine demethylase 6B)
- Bmi1 (BMI1 proto-oncogene, polycomb ring finger)
- Hist1h2bq (histone cluster 1 H2B family member Q)
- H2bc12 (H2B clustered histone 12)
- Cdkn2d (cyclin dependent kinase inhibitor 2D)
- Map2k4 (mitogen activated protein kinase kinase 4)
- Map3k5 (mitogen-activated protein kinase kinase kinase 5)
- Phc2 (polyhomeotic homolog 2)
- Mapk10 (mitogen activated protein kinase 10)
- H2bc1 (H2B clustered histone 1)
- ENSRNOG00000066901
- Rnf2 (ring finger protein 2)
- Txn1 (thioredoxin 1)
- Cdk4 (cyclin-dependent kinase 4)
- Phc1 (polyhomeotic homolog 1)
- H3f3b (H3.3 histone B)
- Mdm2 (MDM2 proto-oncogene)
- H3c15 (H3 clustered histone 15)

Pathway: Oxidative Stress Induced Senescence
Identifier: R-RNO-2559580.1
